TAF1 (Homo sapiens): relations recorded in curated interaction databases (part 2 of 3)

TAF1 interacts with H4C14 (BioGRID) [PMID 14731392, 20393127, 27248496, 34056863]; H4C15 (BioGRID) [PMID 14731392, 20393127, 27248496, 34056863]; H4C16 (BioGRID) [PMID 14731392, 20393127, 27248496, 34056863]; H4C2 (BioGRID) [PMID 14731392, 20393127, 27248496, 34056863]; H4C3 (BioGRID) [PMID 14731392, 20393127, 27248496, 34056863]; H4C4 (BioGRID) [PMID 14731392, 20393127, 27248496, 34056863]; H4C5 (BioGRID) [PMID 14731392, 20393127, 27248496, 34056863]; H4C6 (BioGRID) [PMID 14731392, 20393127, 27248496, 34056863]; H4C8 (BioGRID) [PMID 14731392, 20393127, 27248496, 34056863]; H4C9 (BioGRID) [PMID 14731392, 20393127, 27248496, 34056863]; HACL1 (BIND) [PMID 12808131]; HADHB (BIND) [PMID 12808131]; HARS1 (BIND) [PMID 12808131]; HAVCR1 (BIND) [PMID 15899964]; HAX1 (BIND/BioGRID) [PMID 12808131, 31753913]; HBB (BIND) [PMID 15899964, 15988478]; HBE1 (BIND) [PMID 15899964, 15988478]; HBS1L (BIND) [PMID 12808131]; HCFC2 (BIND) [PMID 12808131]; HDAC1 (BioGRID) [PMID 34709266]; HDAC2 (BIND) [PMID 12808131]; HDAC3 (BIND) [PMID 15899964]; HDAC6 (BIND) [PMID 12808131]; HECTD1 (BioGRID) [PMID 29511261]; HERC2 (BIND/BioGRID) [PMID 12808131, 29511261].
TAF1 interacts with HERC2P9 (BioGRID) [PMID 33961781]; HERC3 (BIND) [PMID 12808131]; HERPUD1 (BIND) [PMID 15899964]; HEXIM1 (BIND) [PMID 12808131]; HEY1 (BIND) [PMID 15899964]; HIBCH (BIND) [PMID 12808131]; HILPDA (BIND) [PMID 12808131]; HIPK2 (BIND) [PMID 15899964]; HLA-A (BIND) [PMID 15899964]; HLA-DOA (BIND) [PMID 12808131]; HLA-F (BIND) [PMID 12808131]; HLA-G (BIND) [PMID 12808131]; HMG20A (BIND) [PMID 12808131]; HMGB1 (BIND/HPRD) [PMID 9880542, 12808131]; HMGB3 (BIND) [PMID 15899964]; HMGN1 (BIND) [PMID 15899964]; HMMR (BIND) [PMID 12808131]; HMOX1 (BIND) [PMID 15899964]; HNRNPA1 (BIND) [PMID 12808131]; HNRNPA2B1 (BIND) [PMID 12808131]; HNRNPDL (BIND) [PMID 12808131]; HNRNPH1 (BioGRID) [PMID 26760575]; HNRNPK (BIND) [PMID 12808131]; HNRNPUL1 (BIND) [PMID 12808131]; HOXA1 (BIND) [PMID 15899964].
TAF1 interacts with HOXA10 (BIND) [PMID 15899964]; HOXA11 (BIND) [PMID 15899964]; HOXA13 (BIND) [PMID 15899964]; HOXA3 (BIND) [PMID 15899964]; HOXA5 (BIND) [PMID 15899964]; HOXA6 (BIND) [PMID 15899964]; HOXA7 (BIND) [PMID 15899964]; HOXA9 (BIND) [PMID 15899964]; HPSE2 (BIND) [PMID 15988478]; HRES1 (BioGRID) [PMID 31753913]; HS6ST3 (BIND) [PMID 15899964]; HSBP1 (BIND) [PMID 12808131]; HSD17B10 (BIND) [PMID 12808131]; HSD17B12 (BIND) [PMID 12808131]; HSD17B7 (BIND) [PMID 15899964, 15988478]; HSDL2 (BIND) [PMID 15899964]; HSF1 (HPRD) [PMID 11005381]; HSF2 (BIND) [PMID 12808131]; HSPA14 (BIND) [PMID 12808131]; HSPA8 (BIND) [PMID 12808131]; HSPA9 (BIND) [PMID 12808131]; HSPBP1 (BIND) [PMID 12808131]; HSPE1 (BIND) [PMID 12808131]; HTRA1 (BioGRID) [PMID 31753913]; HUNK (IntAct) [PMID 35914814].
TAF1 interacts with HUS1 (BIND) [PMID 12808131]; ICAM1 (BIND) [PMID 12808131, 15899964, 15988478]; ID3 (BIND) [PMID 12808131]; IDE (BIND) [PMID 12808131]; IDH3B (BIND) [PMID 12808131, 15899964]; IDH3G (BIND) [PMID 12808131]; IER2 (BIND) [PMID 12808131, 15899964, 15988478]; IER5 (BIND) [PMID 12808131]; IER5L (BIND) [PMID 15899964]; IFI30 (BIND) [PMID 12808131]; IFNAR1 (BIND) [PMID 12808131, 15899964]; IFNGR1 (BIND) [PMID 12808131]; IFNGR2 (BIND) [PMID 15899964]; IFNW1 (BIND) [PMID 15899964]; IFT27 (BIND) [PMID 12808131]; IGF2 (BIND) [PMID 15899964, 15988478]; IGF2-AS (BIND) [PMID 15899964, 15988478]; IGF2R (BIND) [PMID 12808131]; IGFBP1 (BIND) [PMID 12808131]; IGFBP2 (BIND) [PMID 15899964, 15988478]; IGHMBP2 (BIND) [PMID 12808131]; IKBKG (BIND) [PMID 15899964]; IKZF5 (BIND) [PMID 12808131]; IL10RB (BIND) [PMID 15899964]; IL11 (BIND) [PMID 15899964, 15988478].
TAF1 interacts with IL1B (BIND) [PMID 15899964, 15988478]; IL3 (BIND) [PMID 15899964]; IL4 (BIND) [PMID 15899964]; IL5 (BIND) [PMID 15899964]; IL9 (BIND) [PMID 15899964]; ILK (BIND) [PMID 12808131]; IMPA1 (BIND) [PMID 12808131]; ING1 (BIND) [PMID 12808131, 15899964]; INSR (BIND) [PMID 15899964, 15988478]; INTS6 (BIND) [PMID 12808131]; INTU (BioGRID) [PMID 31753913]; IPO8 (BIND) [PMID 12808131]; IQCF2 (BioGRID) [PMID 33961781]; IRAG2 (BIND) [PMID 12808131]; IRAK1 (BIND/BioGRID) [PMID 15899964, 31753913]; IRF1 (BIND) [PMID 15899964]; IRF3 (BIND) [PMID 12808131]; IRF8 (BIND) [PMID 12808131]; ITGAX (BIND) [PMID 15899964, 15988478]; ITGB3BP (BIND) [PMID 12808131, 15899964, 15988478]; ITGB5 (IntAct/BioGRID) [PMID 23414517]; ITPR3 (BIND) [PMID 15899964]; ITSN1 (BIND) [PMID 15899964]; IVNS1ABP (BIND) [PMID 12808131]; JAK3 (IntAct/BioGRID) [PMID 26496610].
TAF1 interacts with JARID2 (BIND) [PMID 12808131]; JMJD1C (BIND) [PMID 15988478]; JPH2 (BIND) [PMID 15899964]; JPT1 (BIND) [PMID 12808131]; JUN (BIND/BioGRID/HPRD) [PMID 11316804, 12808131, 15899964, 15988478]; JUNB (BIND) [PMID 15899964, 15988478]; JUND (BIND) [PMID 15899964, 15988478]; KAT2B (HPRD) [PMID 11564863]; KAT7 (BioGRID) [PMID 31753913]; KATNAL1 (BIND) [PMID 15899964]; KCNAB2 (BIND) [PMID 15899964, 15988478]; KCNJ12 (BIND) [PMID 15988478]; KCNJ14 (BIND) [PMID 15899964, 15988478]; KCNJ15 (BIND) [PMID 15899964]; KCNN3 (BIND) [PMID 12808131]; KCTD3 (BIND) [PMID 12808131]; KDM1A (BioGRID) [PMID 34709266]; KDM5A (BIND) [PMID 12808131]; KDM5C (BIND) [PMID 12808131]; KEAP1 (BIND/BioGRID) [PMID 12808131, 31753913]; KIAA1549 (BioGRID) [PMID 31753913]; KIF11 (BIND) [PMID 12808131]; KIF15 (BIND) [PMID 12808131]; KIF20A (BIND) [PMID 12808131]; KIF20B (BIND) [PMID 12808131].
TAF1 interacts with KIF22 (BIND) [PMID 12808131]; KIF5B (BIND) [PMID 12808131]; KIFAP3 (IntAct/BioGRID) [PMID 26496610]; KLF16 (IntAct/BioGRID) [PMID 35140242]; KLF5 (BIND) [PMID 15899964]; KLK3 (BIND) [PMID 15899964, 15988478]; KMT2A (BioGRID) [PMID 12453419]; KPNA3 (BIND) [PMID 12808131]; KRTAP6-3 (BIND) [PMID 15899964]; KSR1 (BioGRID) [PMID 31753913]; LAGE3 (BIND) [PMID 12808131]; LAMA3 (BIND) [PMID 15899964, 15988478]; LAMA4 (BIND) [PMID 15899964]; LAMB1 (BioGRID) [PMID 31753913]; LAMTOR5 (BIND) [PMID 12808131]; LANCL1 (BIND) [PMID 12808131]; LAPTM4A (BIND) [PMID 12808131, 15899964, 15988478]; LAPTM5 (BIND) [PMID 12808131]; LAS1L (BIND) [PMID 15899964]; LATS1 (BIND) [PMID 12808131]; LCA5L (BIND) [PMID 15899964]; LCOR (IntAct) [PMID 35914814]; LDB1 (BioGRID) [PMID 16314316]; LDHA (BIND) [PMID 12808131]; LENG1 (BIND) [PMID 15899964, 15988478].
TAF1 interacts with LENG8 (BIND) [PMID 15899964, 15988478]; LENG9 (BIND) [PMID 15899964, 15988478]; LGALS8 (BIND) [PMID 15899964, 15988478]; LHX3 (BioGRID) [PMID 23861948]; LHX4 (BIND) [PMID 15899964, 15988478]; LIFR (BioGRID) [PMID 33961781]; LIG1 (BIND) [PMID 15899964, 15988478]; LIG3 (BIND) [PMID 12808131]; LIMS1 (BIND) [PMID 15899964, 15988478]; LIN7C (BIND) [PMID 12808131]; LINC00479 (BIND) [PMID 15899964]; LINC02913 (BIND) [PMID 15899964]; LIPA (BIND) [PMID 12808131]; LIPT1 (BIND) [PMID 12808131]; LLGL1 (BIND) [PMID 12808131]; LMAN1 (BIND) [PMID 12808131]; LMNB2 (BIND) [PMID 15899964, 15988478]; LMO1 (BIND) [PMID 15899964, 15988478]; LMO2 (BioGRID) [PMID 16314316]; LMO7 (BIND) [PMID 15899964]; LNPEP (BIND) [PMID 12808131]; LPCAT4 (BioGRID) [PMID 31753913]; LPXN (BIND) [PMID 12808131]; LRCH4 (BIND) [PMID 12808131]; LRP1B (BIND) [PMID 15899964, 15988478].
TAF1 interacts with LRPAP1 (BIND) [PMID 12808131]; LRRC17 (BIND) [PMID 15899964]; LSM1 (BIND) [PMID 12808131]; LSM3 (BIND) [PMID 12808131]; LSM5 (BIND) [PMID 15899964]; LSM8 (BIND) [PMID 12808131]; LSP1 (BIND) [PMID 12808131]; LSR (BIND) [PMID 12808131]; LTB (BIND) [PMID 12808131]; LUC7L (BIND) [PMID 12808131, 15899964, 15988478]; LY86 (BIND) [PMID 12808131]; LZTFL1 (BIND) [PMID 12808131]; LZTR1 (BIND) [PMID 12808131]; M6PR (BIND) [PMID 12808131]; MAD2L1 (BIND) [PMID 12808131]; MADD (BIND) [PMID 12808131]; MAEA (BIND) [PMID 12808131]; MAGEA12 (BIND) [PMID 15899964]; MAGEA9 (BioGRID) [PMID 33961781]; MAGEA9B (BioGRID) [PMID 33961781]; MAGEC2 (BIND) [PMID 15899964]; MAGEF1 (BIND) [PMID 12808131]; MAN1A2 (BIND) [PMID 15899964, 15988478]; MANF (BIND) [PMID 12808131]; MAP1A (BIND) [PMID 15899964, 15988478].
TAF1 interacts with MAP2K7 (BIND) [PMID 12808131]; MAP3K1 (BIND) [PMID 15899964]; MAP3K4 (BIND) [PMID 12808131]; MAP3K7 (BIND) [PMID 12808131, 15899964]; MAP4K5 (BIND) [PMID 12808131]; MAPK7 (BIND) [PMID 12808131]; MAPRE2 (BIND) [PMID 12808131]; MARK3 (BIND) [PMID 12808131]; MARS1 (BIND) [PMID 12808131]; MAT2A (BIND) [PMID 12808131]; MAT2B (BIND) [PMID 12808131]; MAX (IntAct/BioGRID) [PMID 20936779]; MBD4 (BIND) [PMID 12808131]; MBNL1 (BIND) [PMID 12808131]; MBNL2 (BIND) [PMID 12808131]; MCCC1 (BIND) [PMID 12808131]; MCCC2 (BIND) [PMID 12808131]; MCF2L (BIND) [PMID 15899964]; MCL1 (BIND) [PMID 12808131, 15899964, 15988478]; MCM5 (BIND) [PMID 12808131]; MDFI (BIND) [PMID 15899964]; MDFIC (BIND) [PMID 15899964]; MDH1 (BIND) [PMID 12808131]; MDH2 (BIND) [PMID 15899964]; MDM2 (BioGRID/HPRD) [PMID 9388200, 17237821].
TAF1 interacts with MDM4 (BIND) [PMID 12808131]; ME1 (BIND) [PMID 15899964]; MECP2 (BIND) [PMID 15899964]; MED1 (HPRD) [PMID 11780067]; MED13 (BIND) [PMID 15988478]; MED17 (BIND) [PMID 12808131]; MED20 (BIND) [PMID 12808131]; MED21 (HPRD) [PMID 11780067]; MED23 (BIND) [PMID 12808131]; MED26 (IntAct/BioGRID) [PMID 21729782]; MEIS1 (BIND) [PMID 15899964, 15988478]; MELK (BIND) [PMID 15899964]; MEN1 (BIND/BioGRID) [PMID 14992727, 15899964, 15988478]; MET (BIND) [PMID 15899964]; METAP2 (BIND) [PMID 12808131]; METTL1 (BIND) [PMID 12808131]; METTL13 (BIND) [PMID 12808131]; METTL2B (BIND) [PMID 15899964]; MFAP1 (BIND) [PMID 15899964, 15988478]; MFGE8 (BIND) [PMID 15899964, 15988478]; MGAT2 (BIND) [PMID 12808131, 15899964]; MICU1 (BIND) [PMID 12808131]; MIF (BIND) [PMID 12808131]; MIGA2 (BIND) [PMID 15899964]; MINDY3 (BIND) [PMID 15988478].
TAF1 interacts with MIR17HG (BIND) [PMID 15899964]; MIS18A (BIND) [PMID 15899964]; MKI67 (BIND) [PMID 15988478]; MKLN1 (BIND) [PMID 12808131]; MKNK1 (BIND) [PMID 12808131]; MKRN1 (BIND) [PMID 12808131]; MKRN2 (BioGRID) [PMID 32460013]; MLH1 (BIND) [PMID 12808131]; MMP1 (BIND) [PMID 15899964, 15988478]; MMP15 (BIND) [PMID 12808131]; MMP2 (BIND) [PMID 15899964, 15988478]; MMP8 (BIND) [PMID 12808131]; MMS19 (BIND) [PMID 12808131]; MOCS3 (BIND) [PMID 12808131]; MORC2 (BIND) [PMID 15899964]; MOV10 (BioGRID) [PMID 22658674]; MPC2 (BIND) [PMID 12808131]; MPDU1 (BIND) [PMID 12808131]; MPG (BIND) [PMID 15899964, 15988478]; MPV17 (BIND) [PMID 12808131, 15899964, 15988478]; MR1 (BIND) [PMID 12808131]; MRPL23 (BIND) [PMID 15899964, 15988478]; MRPL40 (BIND) [PMID 12808131]; MRPS12 (BIND) [PMID 12808131]; MRPS35 (BIND) [PMID 12808131].
TAF1 interacts with MRS2 (BIND) [PMID 12808131]; MRTO4 (BIND) [PMID 12808131]; MSC (BIND) [PMID 12808131]; MSH2 (BIND) [PMID 12808131, 15899964, 15988478]; MSH6 (BIND) [PMID 15899964, 15988478]; MSX1 (HPRD) [PMID 8700832]; MSX2 (BIND) [PMID 15899964]; MT2A (BIND) [PMID 15899964, 15988478]; MT3 (BIND) [PMID 12808131, 15899964, 15988478]; MTAP (BIND) [PMID 15899964]; MTCP1 (BIND) [PMID 15899964]; MTERF1 (BIND) [PMID 12808131]; MTF2 (BIND) [PMID 12808131]; MTHFD1 (BIND) [PMID 12808131]; MTHFS (BIND) [PMID 12808131]; MTMR1 (BIND) [PMID 15899964]; MTO1 (BIND) [PMID 15899964]; MTOR (BIND) [PMID 12808131]; MTRF1 (BIND) [PMID 12808131]; MTTP (BIND) [PMID 12808131]; MTUS1 (BIND) [PMID 15899964]; MVP (BIND) [PMID 15899964, 15988478]; MXI1 (BIND) [PMID 15988478]; MYADM (BIND) [PMID 15899964, 15988478]; MYBBP1A (BIND) [PMID 12808131].
TAF1 interacts with MYBL2 (BIND) [PMID 15899964]; MYC (BIND/IntAct/BioGRID) [PMID 12808131, 15899964, 26496610, 35140242]; MYCBP (BIND) [PMID 12808131]; MYCBP2 (BIND) [PMID 15899964]; MYD88 (BIND) [PMID 12808131]; MYEF2 (BioGRID) [PMID 31753913]; MYOM2 (IntAct/BioGRID) [PMID 23414517]; NAA35 (BIND) [PMID 15899964]; NACA (BIND) [PMID 12808131]; NAE1 (BIND) [PMID 12808131]; NAGK (BIND) [PMID 12808131]; NAGPA (BIND) [PMID 12808131]; NAP1L1 (BIND) [PMID 12808131]; NAP1L4 (BIND) [PMID 12808131]; NBR1 (BIND) [PMID 12808131]; NBR2 (BIND) [PMID 15988478]; NCAM1 (BIND) [PMID 15899964, 15988478]; NCAM2 (BIND) [PMID 15899964]; NCAPG (BIND) [PMID 12808131]; NCBP1 (BIND) [PMID 12808131]; NCBP2 (BIND) [PMID 12808131]; NCL (BIND) [PMID 12808131]; NCOA4 (BIND) [PMID 15988478]; NDC80 (BIND) [PMID 12808131, 15899964, 15988478]; NDUFA1 (BIND) [PMID 12808131].
TAF1 interacts with NDUFA12 (BIND) [PMID 12808131]; NDUFA2 (BIND) [PMID 12808131]; NDUFA3 (BIND) [PMID 15899964, 15988478]; NDUFA6 (BIND) [PMID 12808131]; NDUFA8 (BIND) [PMID 12808131]; NDUFB3 (BIND) [PMID 12808131]; NDUFB4 (BIND) [PMID 12808131]; NDUFB5 (BIND) [PMID 12808131]; NDUFB6 (BIND) [PMID 12808131, 15899964]; NDUFB8 (BIND) [PMID 12808131]; NDUFC1 (BIND) [PMID 12808131]; NDUFS1 (BIND) [PMID 12808131]; NDUFS3 (BIND) [PMID 12808131]; NDUFS4 (BIND) [PMID 12808131]; NDUFS6 (BIND) [PMID 12808131]; NDUFV2 (BIND) [PMID 12808131]; NEK4 (BIND) [PMID 12808131]; NEK8 (BIND) [PMID 15988478]; NEO1 (BIND) [PMID 15899964, 15988478]; NET1 (BioGRID) [PMID 31753913]; NFAT5 (BIND) [PMID 12808131]; NFIL3 (BIND) [PMID 15899964]; NFKB2 (BIND) [PMID 15988478]; NFKBIA (BIND) [PMID 12808131]; NFS1 (BIND) [PMID 12808131, 15899964].
TAF1 interacts with NFYC (BIND) [PMID 12808131]; NGB (BIND) [PMID 12808131]; NKTR (BIND) [PMID 12808131]; NME1 (BIND) [PMID 12808131]; NOC3L (BIND) [PMID 15988478]; NOL7 (BIND) [PMID 12808131]; NONO (BIND) [PMID 12808131]; NOP56 (BIND) [PMID 12808131, 15899964]; NOTCH1 (BioGRID) [PMID 35419917]; NPAS1 (BioGRID) [PMID 33961781]; NPAT (BIND) [PMID 12808131]; NPM1 (BIND) [PMID 12808131, 15899964]; NPRL2 (BIND) [PMID 12808131]; NPRL3 (BIND) [PMID 12808131, 15899964, 15988478]; NPY (BIND) [PMID 15899964]; NR2F6 (BIND) [PMID 15899964, 15988478]; NR4A1 (BIND) [PMID 12808131]; NR5A2 (BIND) [PMID 15899964, 15988478]; NRBP1 (BIND) [PMID 12808131]; NRDC (BIND) [PMID 12808131]; NRIP1 (BIND) [PMID 15899964]; NTPCR (BioGRID) [PMID 31753913]; NUBP1 (BIND) [PMID 12808131]; NUBPL (BioGRID) [PMID 31753913]; NUCB2 (BIND) [PMID 12808131].
TAF1 interacts with NUDT6 (BIND) [PMID 12808131]; NUP153 (BIND) [PMID 12808131]; NUP50 (BIND/BioGRID) [PMID 12808131, 34079125]; NUP54 (BIND) [PMID 12808131]; NUP62 (BIND) [PMID 12808131]; NUP88 (BIND) [PMID 12808131]; NUP98 (BIND) [PMID 15899964, 15988478]; NUPR1 (BIND) [PMID 15899964, 15988478]; NXF1 (BioGRID) [PMID 22658674]; NXT1 (BIND) [PMID 12808131]; OAS2 (BIND) [PMID 12808131]; OAZ1 (BIND) [PMID 12808131, 15899964, 15988478]; OCA2 (BIND) [PMID 15899964, 15988478]; OCIAD1 (BIND) [PMID 12808131]; ODF2 (BIND) [PMID 12808131]; OGA (BIND) [PMID 12808131]; ORC1 (BIND) [PMID 12808131]; ORC5 (BIND) [PMID 12808131]; ORMDL1 (BIND) [PMID 12808131]; OSGEP (BIND) [PMID 12808131]; OSGEPL1 (BIND) [PMID 15899964, 15988478]; OSMR (BIND) [PMID 12808131]; OSTM1 (BIND) [PMID 15899964]; P3H1 (BIND) [PMID 12808131]; P4HA2 (BIND) [PMID 15899964].
TAF1 interacts with PA2G4 (BIND) [PMID 12808131]; PAFAH1B2 (BIND) [PMID 12808131]; PAFAH2 (BIND) [PMID 12808131]; PAGE5 (BioGRID) [PMID 31753913]; PAK4 (BIND) [PMID 12808131]; PALS2 (BIND) [PMID 12808131]; PAPPA (BIND) [PMID 15899964]; PAPSS2 (BIND) [PMID 12808131]; PARG (BIND) [PMID 12808131]; PARP1 (BIND) [PMID 15899964, 15988478]; PARP2 (BIND) [PMID 12808131]; PARP3 (BIND) [PMID 12808131]; PARP4 (BIND) [PMID 12808131]; PAX3 (BioGRID) [PMID 21145483]; PAX5 (BioGRID) [PMID 31753913]; PAX6 (BioGRID) [PMID 10359315]; PAXBP1 (BIND) [PMID 15899964]; PBK (BIND) [PMID 15899964]; PC (BIND) [PMID 15899964, 15988478]; PCBP1 (BIND) [PMID 15899964, 15988478]; PCCA (BIND) [PMID 15899964]; PCDHGA7 (BIND) [PMID 15899964]; PCF11 (BIND) [PMID 12808131]; PCLAF (BIND) [PMID 12808131]; PCLO (BIND) [PMID 15899964].
TAF1 interacts with PCM1 (BIND) [PMID 12808131]; PCMT1 (BIND) [PMID 12808131]; PCNA (BIND) [PMID 12808131]; PCNP (BIND) [PMID 12808131]; PCYT1A (BIND) [PMID 12808131]; PDE10A (BIND) [PMID 15899964]; PDE4B (BIND) [PMID 12808131]; PDE6D (BIND) [PMID 12808131]; PDGFD (BIND) [PMID 12808131]; PDHA1 (BIND) [PMID 12808131]; PDHX (BIND) [PMID 12808131]; PDK3 (BIND) [PMID 12808131]; PDK4 (BIND) [PMID 12808131]; PDLIM2 (BIND) [PMID 12808131]; PDLIM4 (BIND) [PMID 15899964]; PDSS1 (BIND) [PMID 12808131]; PDZRN3 (BioGRID) [PMID 31753913]; PEG10 (BIND) [PMID 15899964]; PELO (BIND) [PMID 12808131]; PENK (BIND) [PMID 15899964]; PEX11B (BIND) [PMID 12808131]; PEX16 (BIND) [PMID 12808131]; PEX19 (BIND) [PMID 15899964, 15988478]; PEX3 (BIND) [PMID 12808131]; PEX6 (BIND/BioGRID) [PMID 12808131, 31753913].
TAF1 interacts with PFDN6 (BIND) [PMID 12808131]; PFKP (BIND) [PMID 15988478]; PFN1 (BIND) [PMID 12808131]; PGAP6 (BIND) [PMID 15899964, 15988478]; PGRMC1 (BIND) [PMID 12808131]; PHB1 (BIND) [PMID 12808131]; PHB2 (BIND) [PMID 12808131]; PHF21A (BioGRID) [PMID 34709266]; PHF8 (BioGRID) [PMID 20421419]; PHIP (BioGRID) [PMID 31753913]; PHKB (BIND) [PMID 12808131]; PHKG2 (BIND) [PMID 12808131]; PI4KB (BIND) [PMID 15899964, 15988478]; PIAS1 (BIND) [PMID 12808131]; PICK1 (BIND) [PMID 12808131]; PIGF (BIND) [PMID 12808131]; PIGT (BIND) [PMID 12808131]; PIK3AP1 (BIND) [PMID 15988478]; PIK3R5 (BIND) [PMID 15988478]; PIM2 (BIND) [PMID 12808131]; PIN1 (BIND) [PMID 12808131, 15899964, 15988478]; PINK1 (BIND) [PMID 15899964, 15988478]; PIP5K1A (BIND) [PMID 15899964, 15988478]; PIP5K1B (BIND) [PMID 15899964]; PISD (BIND) [PMID 15899964].
TAF1 interacts with PKD1 (BIND) [PMID 15899964, 15988478]; PKD1L1 (BIND) [PMID 15899964]; PKIA (BIND) [PMID 12808131]; PKM (BIND) [PMID 12808131]; PKN2 (BIND) [PMID 12808131]; PKP2 (BioGRID) [PMID 31753913]; PLA2G6 (BIND) [PMID 12808131]; PLAA (BIND) [PMID 15899964]; PLCB1 (BIND) [PMID 15899964]; PLEKHB1 (BIND) [PMID 15899964, 15988478]; PLOD3 (BIND) [PMID 12808131]; PLPP3 (BIND) [PMID 12808131, 15899964, 15988478]; PMAIP1 (BIND) [PMID 15899964, 15988478]; PMM2 (BIND) [PMID 12808131]; PMPCB (BIND) [PMID 12808131]; PMS2 (BIND) [PMID 15899964]; PMVK (BIND) [PMID 12808131]; PNKP (BIND) [PMID 15899964, 15988478]; PNO1 (BIND) [PMID 12808131]; POGZ (BIND) [PMID 15899964, 15988478]; POLA1 (BIND) [PMID 15899964]; POLA2 (BIND) [PMID 12808131]; POLD4 (BIND) [PMID 12808131]; POLE4 (BIND) [PMID 12808131]; POLH (BIND) [PMID 12808131].
TAF1 interacts with POLR1B (BIND) [PMID 12808131]; POLR1C (BIND) [PMID 12808131]; POLR1E (BioGRID) [PMID 34079125]; POLR1G (BioGRID) [PMID 34079125]; POLR1H (BIND) [PMID 12808131]; POLR2A (HPRD) [PMID 9765293]; POLR2K (BIND) [PMID 12808131]; POLR3A (BIND) [PMID 12808131]; POLR3G (BIND) [PMID 12808131]; POLR3K (BIND) [PMID 12808131, 15899964, 15988478]; POP4 (BIND) [PMID 12808131]; POT1 (BIND) [PMID 15899964]; POU2F1 (BIND) [PMID 12808131]; POU4F2 (BIND) [PMID 12808131]; POU4F3 (BIND) [PMID 15899964]; PPA1 (BIND) [PMID 12808131]; PPARA (BIND) [PMID 15899964]; PPIA (BIND) [PMID 12808131, 15899964]; PPIE (BIND) [PMID 12808131]; PPM1G (BIND) [PMID 12808131]; PPME1 (BIND) [PMID 12808131]; PPP1CB (BIND) [PMID 12808131]; PPP1R10 (BIND) [PMID 12808131]; PPP1R12A (BIND) [PMID 12808131]; PPP1R2 (BIND) [PMID 12808131].
TAF1 interacts with PPP1R3D (BIND) [PMID 12808131]; PPP2CA (BIND) [PMID 12808131]; PPP2R1A (BIND) [PMID 12808131]; PPP2R1B (BIND) [PMID 12808131]; PPP2R5D (BIND) [PMID 12808131]; PPP3CA (BIND) [PMID 12808131]; PPP5C (BIND) [PMID 12808131]; PPP6C (BIND) [PMID 12808131]; PPT1 (BIND) [PMID 12808131]; PRCP (BIND) [PMID 12808131, 15899964, 15988478]; PRDX4 (BIND) [PMID 15899964]; PRDX5 (BIND) [PMID 12808131]; PRICKLE4 (BIND) [PMID 15899964]; PRIM2 (BIND) [PMID 12808131]; PRKAB1 (BIND) [PMID 12808131]; PRKAB2 (BIND) [PMID 12808131]; PRKD3 (IntAct/BioGRID) [PMID 23414517]; PRKDC (BIND) [PMID 12808131]; PRKRA (BIND) [PMID 12808131]; PRMT2 (BIND) [PMID 12808131]; PRMT5 (BIND) [PMID 12808131]; PRPF18 (BIND) [PMID 12808131]; PRPF4 (BIND) [PMID 12808131]; PRPSAP1 (BIND) [PMID 12808131]; PRR20C (BIND) [PMID 15899964].
TAF1 interacts with PRR20E (BIND) [PMID 15899964]; PRR3 (BIND) [PMID 12808131]; PRSS8 (BIND) [PMID 15899964, 15988478]; PSAT1 (BIND) [PMID 12808131]; PSCA (BIND) [PMID 15899964]; PSEN2 (BIND) [PMID 15899964, 15988478]; PSMA1 (BIND) [PMID 12808131]; PSMA3 (BIND) [PMID 12808131]; PSMA4 (BIND) [PMID 15899964, 15988478]; PSMA5 (BIND) [PMID 12808131]; PSMB1 (BIND) [PMID 12808131]; PSMB10 (BIND) [PMID 12808131]; PSMB4 (BIND) [PMID 15899964, 15988478]; PSMB5 (BIND) [PMID 12808131]; PSMB7 (BIND) [PMID 12808131]; PSMB8 (BIND) [PMID 12808131]; PSMB9 (BIND) [PMID 12808131]; PSMC4 (BIND) [PMID 12808131, 15899964, 15988478]; PSMC5 (BIND) [PMID 12808131]; PSMD11 (BIND) [PMID 12808131]; PSMD14 (BIND) [PMID 12808131]; PSMD3 (BIND) [PMID 12808131]; PSMD4 (BIND) [PMID 12808131, 15899964, 15988478]; PSMD5 (BIND) [PMID 12808131, 15899964]; PSMD7 (BIND) [PMID 12808131].
TAF1 interacts with PSMD8 (BIND) [PMID 12808131]; PSMD9 (BIND) [PMID 12808131]; PSME3 (BIND) [PMID 12808131]; PSMF1 (BIND) [PMID 12808131]; PSMG1 (BIND) [PMID 12808131, 15899964]; PSMG2 (BIND) [PMID 12808131, 15899964, 15988478]; PSMG3-AS1 (BioGRID) [PMID 31753913]; PTBP2 (BIND) [PMID 12808131]; PTDSS1 (BIND) [PMID 12808131]; PTGES3 (BIND) [PMID 12808131]; PTGS2 (BIND) [PMID 15899964, 15988478]; PTH2R (BIND) [PMID 12808131]; PTP4A1 (BIND) [PMID 12808131]; PTPA (BIND) [PMID 12808131, 15899964]; PTPN1 (BIND) [PMID 12808131, 15899964]; PTPN11 (BIND) [PMID 12808131]; PTPN4 (BIND) [PMID 12808131, 15899964, 15988478]; PTPRCAP (BIND) [PMID 12808131]; PTPRD (BIND) [PMID 15899964]; PTPRF (BIND) [PMID 12808131]; PTS (BIND) [PMID 12808131]; PTTG1 (BIND) [PMID 12808131]; PUDP (BIND) [PMID 12808131]; PVT1 (BIND) [PMID 15899964]; PWP1 (BIND) [PMID 12808131].
TAF1 interacts with PYCR2 (BIND) [PMID 12808131]; PYGM (BIND) [PMID 15899964, 15988478]; QPCTL (BIND) [PMID 15899964, 15988478]; RAB10 (BIND) [PMID 12808131]; RAB11A (BIND) [PMID 12808131]; RAB18 (BIND) [PMID 12808131]; RAB1A (BIND) [PMID 12808131]; RAB34 (BIND) [PMID 15988478]; RAB3A (BIND) [PMID 12808131]; RAB3GAP2 (BIND) [PMID 12808131]; RAB5IF (BIND) [PMID 12808131]; RAB8A (BIND) [PMID 12808131]; RAB8B (BIND) [PMID 12808131]; RABAC1 (BIND) [PMID 12808131]; RABEP1 (BIND) [PMID 12808131]; RABEPK (BIND) [PMID 12808131]; RABGEF1 (BIND) [PMID 12808131]; RABIF (BIND) [PMID 12808131]; RAC2 (BIND) [PMID 12808131]; RACK1 (BIND) [PMID 12808131]; RAD50 (BIND) [PMID 12808131, 15899964]; RAD51AP1 (BIND) [PMID 12808131]; RAD54L (BIND) [PMID 12808131, 15899964, 15988478]; RANBP2 (IntAct/BioGRID) [PMID 20936779]; RANBP3 (BIND) [PMID 12808131].
TAF1 interacts with RAP2C (BIND) [PMID 15899964]; RAPGEF6 (BIND) [PMID 12808131]; RARS1 (BIND) [PMID 12808131]; RASGRP2 (BIND) [PMID 12808131, 15899964, 15988478]; RB1 (BIND/IntAct/DIP/BioGRID/HPRD) [PMID 7724524, 9242374, 9858607, 11126356]; RB1CC1 (BIND) [PMID 12808131]; RBBP8 (BIND) [PMID 12808131]; RBL1 (BIND/BioGRID/HPRD) [PMID 9242374, 12808131, 15899964, 15988478]; RBL2 (BioGRID/HPRD) [PMID 9242374]; RBM10 (BIND) [PMID 12808131]; RBM39 (BIND) [PMID 12808131, 15899964]; RBM4 (BIND) [PMID 12808131]; RBM7 (BIND) [PMID 12808131]; RCN2 (BioGRID) [PMID 31753913]; RCOR1 (BioGRID) [PMID 31753913, 34709266]; RCOR2 (BioGRID) [PMID 31753913]; RECQL (BIND) [PMID 12808131]; REL (BIND) [PMID 12808131]; RELA (BIND/BioGRID/HPRD) [PMID 9584164, 15899964, 15988478]; RERE (BioGRID) [PMID 31753913]; RET (BIND) [PMID 15988478]; RFC3 (BIND) [PMID 12808131]; RFX5 (BIND) [PMID 12808131, 15899964, 15988478]; RFXAP (BIND) [PMID 15899964]; RGS16 (BIND) [PMID 12808131].